protoporphyrin ferrochelatase activity
Drosophila melanogaster, Gene Ontology annotations

Catalysis of the reaction: heme B (protoheme) + H+ = Fe(2+) + protoporphyrin IX.

Identifier: GO:0004325
Synonyms: ferro-protoporphyrin chelatase activity; protoheme ferro-lyase (protoporphyrin-forming); protoheme ferro-lyase activity; protoheme ferrolyase activity
Parent terms: is a lyase activity
Aspect: molecular function
Evidence codes: IBA biological aspect of ancestor; IDA direct assay; IEA electronic annotation

Genes annotated directly (1):
- FeCH (Ferrochelatase): enables, IDA PMID:9712849; IEA; IBA
